TCELL CYTOKINE INDUCED BCELL INDUCED
Homo sapiens, SignatureDB (Staudt laboratory)

Genes (5):
CEACAM1, CYTIP, EEIG2, HOMER2, PAK1
